Gene set: thr
Species: Homo sapiens
Database: Harmonizome dataset GeneRIF Biological Term Annotations
Set type: biological term
Association: gene-biological term associations from literature-supported statements describing functions of genes
Measurement: association by literature curation

Genes (55):
SLC6A3 PRNP GLUD1 NPAS2 DAPK1 HSPB1 DYNLT1 EZH2 MAPK8 PLK1 XRCC3 CYP46A1 ELAC2 FABP2 TLR4 KCNH2 PPP4C ATXN10 TNFRSF10A FOXM1 AMELX RPS6KB1 PRND RAF1 SLC5A1
H3C2 PTGS2 CDKN1B MCL1 KDSR CNR1 TLR1 SLC13A2 PIN1 APOE BCL2L1 LRRK2 BECN1 PRKCD THRB RELA PITPNM1 PIK3R1 ATP1A3 ZNF804A EIF2AK2 DAOA LY96 MC2R SNCA
ADGRE2 AKT1 SLC6A2 OTOF EIF4EBP1
